Organism: Homo sapiens
Source: Harmonizome dataset PFOCR Pathway Figure Associations 2024
Set type: pathway
Association: protein-pathway associations extracted from figures in published literature
Measurement: association by literature curation

Genes (7):
- PLAT (plasminogen activator, tissue type)
- PLAU (plasminogen activator, urokinase)
- PLAUR (plasminogen activator, urokinase receptor)
- PLG (plasminogen)
- SERPINB2 (serpin family B member 2)
- SERPINE1 (serpin family E member 1)
- SERPINF2 (serpin family F member 2)

Gene list: PMC2718437__F4a
Gene Expression Changes during the Development of Acute Lung Injury Role of Transforming Growth Factor B (Pathway Figure Optical Character Recognition, )
Study: PMC2718437
Link: https://pfocr.wikipathways.org/figures/PMC2718437__F4a.html
